Organism: Danio rerio
Source: Alliance of Genome Resources disease annotations
Evidence codes: IEA electronic annotation

Associated genes (2):
- cryba2a (crystallin, beta A2a): implicated via orthology, IEA based on CRYBA2 (Hsa)
- cryba2b (crystallin, beta A2b): implicated via orthology, IEA based on CRYBA2 (Hsa)

Disease: cataract 42
A cataract that has material basis in heterozygous mutation in the CRYBA2 gene on chromosome 2q35.
Identifier: DOID:0110237
Synonyms: CRYBA2-RELATED CONDITION
Parent terms: is a autosomal dominant disease; is a cataract
